# Monkeypox virus bifunctional DNA/RNA-helicase/DExH-NPH-II

Organism: Homo sapiens
Source: Enrichr library Virus-Host PPI P-HIPSTer 2020
Set type: human proteins that interact, or are predicted to interact, with a virus or viral protein
Resource: http://phipster.org/

Genes (72):
ATM, BRCA1, BTAF1, CDK2, CHD6, CSNK2A1, DDX1, DDX10, DDX18, DDX20, DDX21, DDX23, DDX25, DDX27, DDX28, DDX31, DDX3X, DDX4, DDX41, DDX42, DDX46, DDX47, DDX49, DDX5, DDX50,
DDX52, DDX54, DDX55, DDX56, DDX59, DDX6, DHX16, DHX29, DHX40, DHX58, DHX9, EGFR, EIF4A1, EIF4A2, EIF4A3, EIF4G3, ELAVL1, ERCC6, ESR1, GRB2, HFM1, HNRNPM, HNRNPR, MAGOH, MAGOHB,
NUCLEOLIN, NUP214, PABPC1, PDCD4, PKM, RAD23B, RECQL5, SFN, SMARCA4, SMARCA5, SRC, TERF1, TERF2, UBC, UBD, VCP, YWHAB, YWHAE, YWHAG, YWHAH, YWHAQ, YWHAZ
